# Azotemia

Organism: Homo sapiens
Source: Human Phenotype Ontology gene annotations

An increased concentration of nitrogen compounds in the blood.

Genes with this phenotype in their diseases (2):
- COL4A3 (collagen type IV alpha 3 chain): autosomal dominant Alport syndrome (OMIM:104200)
- ZPR1 (ZPR1 zinc finger): growth restriction, hypoplastic kidneys, alopecia, and distinctive facies (OMIM:619321, 4/4)

Further genes annotated to more specific terms (183):
MCCC1, ALMS1, PPARG, ADRA2A, NR1H4, CARS2, ATP5PO, NPHP1, MOCS2, SLC25A13, SLC25A15, FOCAD, CFB, ALDOB, TMEM260, INVS, GANAB, MUC1, PCK2, HNF1B, PCCA, HSPB8, CA5A, HADHA, DBH,
SERAC1, ABCG2, HLCS, GLUD1, CCND1, PHKA2, MMAA, CPT1A, ALG5, APRT, LMAN1, PRPS1, MMAB, IFT56, LRPPRC, ATPAF2, ACADVL, NEK8, XDH, MECP2, DNAJB11, PFKM, SLC41A1, FBXL4, PKD1,
TANGO2, PLD4, PDHB, CFH, PIGA, HADHB, GLUL, HOXA13, ATP5F1A, FAN1, ADAMTS13, PNP, CC2D2A, PCK1, PYGM, SLC37A4, ALG8, ACAT1, DLD, SLC2A2, G6PC1, REN, COX6B1, MMUT, MPV17,
HPRT1, SC5D, FLT1, WDR19, ARG1, CPT2, HADH, ATP5F1E, CYC1, TNFRSF11A, CORIN, ERCC6, HNF4A, SLC25A42, TUFM, FH, ATP5F1B, PCCB, MCFD2, PAX2, ACAD9, ALDH18A1, NAGS, CLDN16, GATM,
AASS, MCCC2, ALG11, CFI, TMEM70, PKD2, NDUFA6, MLIP, HSD17B10, RINT1, MT-ATP8, CPS1, BTD, UQCRC2, MYC, GOT2, ASL, COQ7, STOX1, PSKH1, SH2B1, CAD, MRPS7, ATP5F1D, EHHADH,
THBD, C3, ELP1, HBB, SLC2A9, MRM2, ASS1, IFT140, MMADHC, EIF2AK3, GPHN, LMNA, SLC4A2, EEFSEC, MTO1, OTC, HMGCL, RRAGC, MRPS22, FBP1, ATP5MK, SLC22A12, BICC1, MMACHC, UQCRH,
CFHR3, ERCC4, MOCOS, ERCC8, TSFM, ALG9, SLC34A1, IVD, PHKB, MARS1, SLC22A5, CFHR1, NDUFAF6, UMOD, TREX1, TNFRSF11B, MT-ATP6, SLC25A20, ACADM, NBAS, CD46, ATP7B, MOCS1, SLC7A7, SEC61A1,
SLC17A3, C1GALT1C1, SLC25A36, CTNS, IARS1, SLC4A1, COQ4, SARS2

Identifier: HP:0002157
Synonyms: Azotaemia
Parent terms: is a Abnormal circulating nitrogen compound concentration
Child terms with annotated genes: Hyperammonemia (86); Hyperuricemia (32); Increased blood urea nitrogen (23); Elevated circulating creatinine concentration (56); Hypouricemia (17)
